L-lysine biosynthetic process
Candida dubliniensis CD36, Gene Ontology annotations

The chemical reactions and pathways resulting in the formation of L-lysine, 2,6-diaminohexanoic acid.

Identifier: GO:0009085
Synonyms: lysine anabolism; lysine biosynthesis; lysine formation; lysine synthesis
Parent terms: is a aspartate family amino acid biosynthetic process
Aspect: biological process
Evidence codes: IEA electronic annotation

Genes annotated directly: acts upstream of or within, IEA (6):
LYS2, LYS1, LYS9, LYS4, LYS22, LYS12
